# Neural Stem Cells

Organism: Homo sapiens
Source: miEAA, miRWalk Organs mature

microRNAs (5):
- hsa-let-7b-5p
- hsa-miR-124-3p
- hsa-miR-128-3p
- hsa-miR-137-3p
- hsa-miR-9-5p
